nephrolithiasis, calcium oxalate, 2, with or without nephrocalcinosis
Homo sapiens, GenCC gene-disease validity submissions

Identifier: MONDO:0958191

Genes (1):
- OXGR1 (oxoglutarate receptor 1): moderate (autosomal dominant, PanelApp Australia) PMID:36571463
